Relations of Homo sapiens CNGB1 in curated interaction databases, through Pathway Commons

CNGB1 interacts with ABCA4 (BioGRID/HPRD) [PMID 10466724]; NUDCD2 (BioGRID) [PMID 32665550]; PNN (HPRD) [PMID 16169070]; PRPH2 (HPRD) [PMID 11641407]; SRRM1 (BioGRID) [PMID 16159877]; TAF1 (BIND) [PMID 12808131].